# positive regulation of muscle hypertrophy

Organism: Homo sapiens
Source: Harmonizome dataset GO Biological Process Annotations 2025
Set type: biological process
Association: gene-biological process associations from curated gene annotations
Measurement: association by literature curation

Any process that activates or increases the frequency, rate or extent of muscle hypertrophy. (Gene Ontology, GO_0014742)

Genes (19):
- AGXT (alanine--glyoxylate aminotransferase)
- ARRB1 (arrestin beta 1)
- ARRB2 (arrestin beta 2)
- BMP10 (bone morphogenetic protein 10)
- CAMK2D (calcium/calmodulin dependent protein kinase II delta)
- EDN1 (endothelin 1)
- HAND2 (heart and neural crest derivatives expressed 2)
- IGF1 (insulin like growth factor 1)
- IL6ST (interleukin 6 cytokine family signal transducer)
- MEF2A (myocyte enhancer factor 2A)
- MTPN (myotrophin)
- MYMK (myomaker, myoblast fusion factor)
- NR4A3 (nuclear receptor subfamily 4 group A member 3)
- PARP1 (poly(ADP-ribose) polymerase 1)
- PDE9A (phosphodiesterase 9A)
- PRKCA (protein kinase C alpha)
- ROCK1 (Rho associated coiled-coil containing protein kinase 1)
- ROCK2 (Rho associated coiled-coil containing protein kinase 2)
- SLC9A1 (solute carrier family 9 member A1)

Link: http://amigo.geneontology.org/amigo/term/GO:0014742
